NADP metabolic process (GO:0006739)
Rattus norvegicus, miEAA, GO Annotations indirect mature

microRNAs (1):
- rno-miR-1-3p
